# GOBP_EPITHELIAL_TO_MESENCHYMAL_TRANSITION_INVOLVED_IN_ENDOCARDIAL_CUSHION_FORMATION

Organism: Mus musculus
Source: MSigDB 2026.2.Mm, GO biological process

epithelial to mesenchymal transition involved in endocardial cushion formation

Members (15):
- Eng (endoglin)
- Fgf8 (fibroblast growth factor 8)
- Hey1 (hairy/enhancer-of-split related with YRPW motif 1)
- Heyl (hairy/enhancer-of-split related with YRPW motif-like)
- Msx1 (msh homeobox 1)
- Msx2 (msh homeobox 2)
- Notch1 (notch 1)
- Rbpj (recombination signal binding protein for immunoglobulin kappa J region)
- Smad4 (SMAD family member 4)
- Snai1 (snail family zinc finger 1)
- Snai2 (snail family zinc finger 2)
- Tgfb2 (transforming growth factor, beta 2)
- Tgfbr1 (transforming growth factor, beta receptor I)
- Tgfbr2 (transforming growth factor, beta receptor II)
- Tmem100 (transmembrane protein 100)

Exact source: GO:0003198
